Organism: Mus musculus
Source: CellMarker 2.0
Tissue: Pancreas
Condition: Pancreatic Ductal Adenocarcinoma

Marker genes (6):
- Sirpa (signal-regulatory protein alpha): experiment (PMID 32719347)
- Fcer1g (Fc receptor, IgE, high affinity I, gamma polypeptide): experiment (PMID 32719347)
- Cd14 (CD14 antigen): experiment (PMID 32719347)
- Itgam (integrin alpha M): experiment (PMID 32719347)
- CD172: experiment (PMID 32719347)
- Fcgr1 (Fc receptor, IgG, high affinity I): experiment (PMID 32719347)

Cell type: Monocyte dendritic cell, Pancreas, Pancreatic Ductal Adenocarcinoma
Papers: High-dimensional single-cell analysis delineates radiofrequency ablation induced immune microenvironmental remodeling in pancreatic cancer. Cell death & disease 2020 (PMID 32719347)
